PMC7772217 F3
Homo sapiens, Enrichr library PFOCR Pathways 2023

Study: PMC7772217
Set type: genes read from a pathway figure of a published paper
Resource: https://pfocr.wikipathways.org/

Genes (9):
CARD9, CASP8, NLRP1B, CASP1, SYK, MALT1, GBP1, NLRP3, NLRP1
